# Snx9

Organism: Mus musculus
Source: miEAA, NPInter mature

microRNAs (9):
mmu-miR-211-5p, mmu-miR-188-3p, mmu-miR-702-3p, mmu-miR-130b-3p, mmu-miR-34b-3p, mmu-miR-3099-3p, mmu-miR-483-3p, mmu-miR-1982-3p, mmu-miR-532-3p
